Organism: Mus musculus
Source: miEAA, NPInter mature

microRNAs (4):
mmu-miR-133c mmu-miR-296-5p mmu-miR-544-5p mmu-miR-7003-5p

microRNA set: NONMMUG010965
